diacylglycerol lipase activity
Gallus gallus, Gene Ontology annotations

Catalysis of the reaction: a diacylglycerol + H2O = a fatty acid + a monoacylglycerol + H+.

Identifier: GO:0120516
Parent terms: is a lipase activity
Aspect: molecular function
Evidence codes: IEA electronic annotation

Genes annotated directly (2):
- AADAC (arylacetamide deacetylase): enables, IEA
- ABHD2 (abhydrolase domain containing 2): enables, IEA
